Organism: Homo sapiens
Source: Harmonizome
curated annotations of genes with molecular functions

## 2-alkenal reductase [NAD(P)+] activity
Genes: PTGR1

## thromboxane receptor activity
Combining with a thromboxane (TXA) to initiate a change in cell activity. (Gene Ontology, GO_0004960)
Genes: TBXA2R

## glutamate-tRNA ligase activity
Catalysis of the reaction: ATP + L-glutamate + tRNA(Glu) = AMP + diphosphate + L-glutamyl-tRNA(Glu). (Gene Ontology, GO_0004818)
Genes: EARS2, EPRS1

## NAD+ diphosphatase activity
Catalysis of the reaction: NAD+ + H2O = AMP + NMN. (Gene Ontology, GO_0000210)
Genes: ENPP5, NUDT12

## citrate synthase activity
Catalysis of the reaction: acetyl-CoA + H2O + oxaloacetate = citrate + CoA. (Gene Ontology, GO_0036440)
Genes: CS

## peptide deformylase activity
Catalysis of the reaction: formyl-L-methionyl peptide + H2O = formate + methionyl peptide. (Gene Ontology, GO_0042586)
Genes: PFDN1

## vitamin D 24-hydroxylase activity
Catalysis of the hydroxylation of C-24 of any form of vitamin D. (Gene Ontology, GO_0070576)
Genes: CYP1A1, CYP24A1, CYP3A4

## diphosphoinositol-polyphosphate diphosphatase activity
Catalysis of the reaction: diphospho-myo-inositol polyphosphate + H2O = myo-inositol polyphosphate + phosphate. (Gene Ontology, GO_0008486)
Genes: NUDT11, NUDT3, NUDT4, NUDT9

## lncRNA binding
Genes: SIRT6

## alpha-sialidase activity
Catalysis of the hydrolysis of alpha-glycosidic linkages in oligo- or poly(sialic) acids. (Gene Ontology, GO_0016997)
Genes: NEU1, NEU2, NEU3, NEU4

## intracellularly ATP-gated chloride channel activity
Catalysis of the transfer of a solute or solutes from one side of a membrane to the other according to the reaction: ATP + H2O = ADP + phosphate. An animal enzyme that is active in forming a chloride channel, the absence of which brings about cystic fibrosis. It is also involved in the functioning of other transmembrane channels. (Gene Ontology, GO_0005260)
Genes: CFTR

## pristanate-CoA ligase activity
Catalysis of the reaction: ATP + pristanate + CoA = AMP + diphosphate + pristanoyl-CoA. (Gene Ontology, GO_0070251)
Genes: SLC27A2

## inositol 5-diphosphate pentakisphosphate 5-kinase activity
Genes: IP6K1, IP6K2, IP6K3

## serine binding
Interacting selectively and non-covalently with 2-amino-3-hydroxypropanoic acid. (Gene Ontology, GO_0070905)
Genes: GRM7, SHMT1, SHMT2, THNSL2

## oxo-acid-lyase activity
Catalysis of the cleavage of a C-C bond by other means than by hydrolysis or oxidation, of a 3-hydroxy acid. (Gene Ontology, GO_0016833)
Genes: CLYBL, HMGCL, HMGCLL1, HOGA1, NPL

## myo-inositol:sodium symporter activity
Genes: SLC5A1, SLC5A3

## L-threonylcarbamoyladenylate synthase
Genes: YRDC

## phospholipase D inhibitor activity
Stops, prevents or reduces the activity of a phospholipase D, an enzyme that catalyzes the reaction: a phosphatidylcholine + H2O = choline + a phosphatidate. (Gene Ontology, GO_0060961)
Genes: SNCA

## talin binding
Interacting selectively and non-covalently with a talin, a family of related cytoskeletal proteins that play a role in assembly of actin filaments and migration of various cell types. (Gene Ontology, GO_1990147)
Genes: CORO2B

## interleukin-5 receptor activity
Combining with interleukin-5 and transmitting the signal from one side of the membrane to the other to initiate a change in cell activity. (Gene Ontology, GO_0004914)
Genes: CSF2RB, IL5RA

## sedoheptulokinase activity
Catalysis of the reaction: ATP + sedoheptulose = ADP + 2 H(+) + sedoheptulose 7-phosphate. (Gene Ontology, GO_0050277)
Genes: SHPK

## dGTP binding
Interacting selectively and non-covalently with dGTP, deoxyguanosine triphosphate. (Gene Ontology, GO_0032567)
Genes: SAMHD1

## inositol diphosphate tetrakisphosphate diphosphatase activity
Catalysis of the reaction: inositol diphosphate tetrakisphosphate + H2O = inositol 1,3,4,5,6-pentakisphosphate + phosphate. (Gene Ontology, GO_0052840)
Genes: NUDT3

## guanylate cyclase inhibitor activity
Stops, prevents or reduces the activity of guanylate cyclase. (Gene Ontology, GO_0030251)
Genes: NHERF4

## laminin-1 binding
Interacting selectively and non-covalently with laminin-1, a glycoprotein trimer with the subunit composition alpha1, beta1, gamma1. (Gene Ontology, GO_0043237)
Genes: DAG1, LACRT, PXDN, SHH, SLIT2

## interleukin-8 receptor binding
Interacting selectively and non-covalently with the interleukin-8 receptor. (Gene Ontology, GO_0005153)
Genes: CX3CL1, CXCL8, YARS1

## digestive hormone activity
The action characteristic of a hormone that takes part in the digestion process. (Gene Ontology, GO_0046659)
Genes: FLNB

## CCR3 chemokine receptor binding
Genes: CCL11, CCL24, CCL26, CCL27, NARS1

## L-glucuronate reductase activity
Catalysis of the reaction: L-gulonate + NADP(+) = D-glucuronate + H(+) + NADPH. (Gene Ontology, GO_0047939)
Genes: AKR1A1

## farnesyl-diphosphate farnesyltransferase activity
Catalysis of the reaction: 2 farnesyl diphosphate = diphosphate + presqualene diphosphate. (Gene Ontology, GO_0004310)
Genes: FDFT1


Collection: GO Molecular Function Annotations 2023
